peripheral nervous system neoplasm
Mus musculus, Alliance of Genome Resources disease annotations

A nervous system cancer that is located in the peripheral nervous system.

Identifier: DOID:1192
Synonyms: neoplasm of peripheral nerve; peripheral nerve neoplasm; peripheral nerve neoplasms; Peripheral Nerve Neoplasms, Benign; Peripheral Nerve Neoplasms, Malignant; Peripheral Nerve Neoplastic Infiltration
Parent terms: is a nervous system cancer; is a peripheral nervous system disease; is a Nervous System Neoplasms
Child terms with annotated genes: autonomic nervous system neoplasm (35); cranial nerve malignant neoplasm (2); peripheral nerve sheath neoplasm (17); Nerve Sheath Neoplasms (35)
Evidence codes: IEA electronic annotation

Associated genes (3):
- Pten (phosphatase and tensin homolog): implicated via orthology, IEA based on PTEN (Hsa)
- Met (met proto-oncogene, receptor tyrosine kinase): marker via orthology, IEA based on MET (Hsa)
- Hgf (hepatocyte growth factor): marker via orthology, IEA based on HGF (Hsa)

Further genes annotated to more specific terms (64):
Nme2, Fgfr1, Smarcb1, Chaf1a, Cyp2e1, Igf1, Ltk, Arid1b, Bdnf, Pramel13, Ntrk1, Alkal2, Hif1a, Alkal1, Serpine1, Cd55b, Nf1, Atad5, Snca, Cdkn1a, Igfbp3, Snrpe, Nkain2, Alk, Cd55,
Pecam1, Bglap3, Trp53, Phox2b, Mycs, Scnn1a, Kit, Artn, Six1, Llgl2, Mtfp1, Bglap, Kdr, Mxi1, Nodal, Cdkn2a, Llgl1, Nme1, Lztr1, Lats2, Lin28b, Trp73, Vegfa, Nf2, Arid1a,
Gdnf, Kdm4b, Cav1, Prune1, Mycn, Kif1b, Bglap2, Cdkn2b, Coq6, Ercc2, Nsd1, Igf1r, Alox5ap, Gas7
